FRK
Homo sapiens, miEAA, miRTarBase mature

microRNAs (127):
- hsa-miR-103b
- hsa-miR-105-5p
- hsa-miR-1237-3p
- hsa-miR-1243
- hsa-miR-1248
- hsa-miR-1261
- hsa-miR-129-5p
- hsa-miR-151a-3p
- hsa-miR-16-2-3p
- hsa-miR-186-5p
- hsa-miR-195-3p
- hsa-miR-203a-3p
- hsa-miR-2110
- hsa-miR-224-3p
- hsa-miR-29a-3p
- hsa-miR-29b-3p
- hsa-miR-29c-3p
- hsa-miR-30c-1-3p
- hsa-miR-30c-2-3p
- hsa-miR-31-5p
- hsa-miR-3133
- hsa-miR-3147
- hsa-miR-3153
- hsa-miR-3176
- hsa-miR-3187-3p
- hsa-miR-3190-5p
- hsa-miR-335-5p
- hsa-miR-3646
- hsa-miR-3654
- hsa-miR-3671
- hsa-miR-3680-3p
- hsa-miR-3688-3p
- hsa-miR-3688-5p
- hsa-miR-384
- hsa-miR-3922-3p
- hsa-miR-3938
- hsa-miR-3974
- hsa-miR-4269
- hsa-miR-4271
- hsa-miR-4282
- hsa-miR-4302
- hsa-miR-4422
- hsa-miR-4425
- hsa-miR-4435
- hsa-miR-4436b-3p
- hsa-miR-4463
- hsa-miR-4476
- hsa-miR-4499
- hsa-miR-450a-1-3p
- hsa-miR-450b-5p
- hsa-miR-4514
- hsa-miR-4519
- hsa-miR-4520-2-3p
- hsa-miR-4520-3p
- hsa-miR-4529-3p
- hsa-miR-4529-5p
- hsa-miR-454-5p
- hsa-miR-4632-5p
- hsa-miR-4661-5p
- hsa-miR-4662a-5p
- hsa-miR-4663
- hsa-miR-4668-5p
- hsa-miR-4685-5p
- hsa-miR-4692
- hsa-miR-4694-3p
- hsa-miR-4694-5p
- hsa-miR-4698
- hsa-miR-4714-3p
- hsa-miR-4725-3p
- hsa-miR-4728-3p
- hsa-miR-4732-5p
- hsa-miR-4738-3p
- hsa-miR-4742-5p
- hsa-miR-488-3p
- hsa-miR-490-5p
- hsa-miR-503-3p
- hsa-miR-507
- hsa-miR-5191
- hsa-miR-522-3p
- hsa-miR-541-5p
- hsa-miR-548a-3p
- hsa-miR-548ar-3p
- hsa-miR-548az-3p
- hsa-miR-548e-3p
- hsa-miR-548f-3p
- hsa-miR-557
- hsa-miR-5571-3p
- hsa-miR-5584-5p
- hsa-miR-5682
- hsa-miR-607
- hsa-miR-6499-3p
- hsa-miR-6715b-5p
- hsa-miR-6730-5p
- hsa-miR-6731-5p
- hsa-miR-6733-5p
- hsa-miR-6735-5p
- hsa-miR-6739-5p
- hsa-miR-6761-5p
- hsa-miR-6780b-5p
- hsa-miR-6788-5p
- hsa-miR-6819-3p
- hsa-miR-6832-5p
- hsa-miR-6835-3p
- hsa-miR-6837-5p
- hsa-miR-6847-3p
- hsa-miR-6867-5p
- hsa-miR-6871-3p
- hsa-miR-6871-5p
- hsa-miR-6873-5p
- hsa-miR-6876-5p
- hsa-miR-6877-3p
- hsa-miR-6878-5p
- hsa-miR-6879-5p
- hsa-miR-6883-3p
- hsa-miR-6892-5p
- hsa-miR-711
- hsa-miR-7160-5p
- hsa-miR-7843-5p
- hsa-miR-7850-5p
- hsa-miR-7853-5p
- hsa-miR-7975
- hsa-miR-8063
- hsa-miR-8076
- hsa-miR-8077
- hsa-miR-8085
- hsa-miR-891a-3p
- hsa-miR-9-3p
